# 354 min post first-cleavage Ce

Organism: Caenorhabditis elegans
Source: WormBase development annotations

The time period encompassing the 354th minute post first cleavage at 20 Centigrade with respect to Sulston's lineage tree.

Genes expressed at this stage: WBPaper00040986 (57):
- alr-1 (Homeobox ARX homolog alr-1)
- ama-1 (DNA-directed RNA polymerase II subunit RPB1)
- attf-4 (AT hook-containing protein attf-4)
- C25D7.10 (TPT domain-containing protein)
- C50F7.5 (Basic proline-rich protein)
- cdc-5L (Cell division cycle 5-like protein)
- ceh-16 (Homeobox protein engrailed-like ceh-16)
- ceh-21 (Homeobox protein ceh-21)
- ceh-41 (Homeobox domain-containing protein)
- ceh-43 (Homeobox domain-containing protein;Homeobox protein ceh-43)
- ceh-6 (Homeobox protein ceh-6)
- cep-1 (Transcription factor cep-1)
- cnd-1 (Neurogenic differentiation factor 1)
- dhhc-10 (Palmitoyltransferase)
- die-1 (C2H2-type domain-containing protein)
- dsl-1 (Delta-like protein dsl-1)
- egl-27 (Egg-laying defective protein 27;GATA-type domain-containing protein)
- egl-5 (Homeobox protein egl-5)
- elt-1 (GATA-type domain-containing protein;Transcription factor elt-1)
- elt-6 (Transcription factor elt-6)
- eor-1 (C2H2-type domain-containing protein;Zinc finger protein)
- F21D5.9 (C2H2-type domain-containing protein)
- fkh-4 (Forkhead box protein fkh-4)
- gadr-1 (pseudo)
- ges-1 (Gut esterase 1)
- glp-1 (glp-1/Notch intracellular domain)
- lin-26 (Transcription factor lin-26)
- lin-32 (Protein lin-32)
- lin-39 (Homeobox protein lin-39)
- lsy-27 (Zinc finger protein lsy-27)
- mab-5 (Homeobox protein mab-5)
- madf-10 (MADF domain-containing protein)
- mnm-2 (Zinc finger protein mnm-2)
- moe-3 (CCCH-type zinc finger protein moe-3)
- myrf-2 (Myelin regulatory factor homolog 2, N-terminal)
- nfyb-1 (Nuclear transcription factor Y subunit nfyb-1)
- nhr-171 (Nuclear receptor domain-containing protein)
- nhr-23 (Nuclear hormone receptor family member nhr-23)
- nhr-25 (Nuclear hormone receptor family member nhr-25)
- nhr-49 (NR LBD domain-containing protein;Nuclear hormone receptor family member nhr-49)
- nhr-68 (NR LBD domain-containing protein;Nuclear hormone receptor family member nhr-68)
- nhr-69 (Nuclear hormone receptor family member nhr-69)
- pal-1 (Homeobox protein pal-1)
- pgp-3 (Multidrug resistance protein pgp-3)
- pha-4 (Defective pharyngeal development protein 4)
- R144.3 (C2H2-type domain-containing protein)
- rad-54.L2 (Helicase ARIP4;Helicase ATP-binding domain-containing protein)
- rbm-26 (C3H1-type domain-containing protein;RRM domain-containing protein)
- saeg-2 (Suppressor of activated egl-4 protein 2)
- sdz-28 (BTB domain-containing protein)
- sup-37 (C2H2-type domain-containing protein)
- swsn-7 (ARID domain-containing protein;SWI/SNF chromatin remodeling complex subunit swsn-7)
- tbx-8 (T-box transcription factor tbx-8)
- tps-2 (Alpha,alpha-trehalose-phosphate synthase;Trehalose-6-phosphate phosphatase C-terminal domain-containing protein)
- ttx-3 (LIM/homeobox protein ttx-3)
- unc-130 (Forkhead box protein unc-130)
- zip-8 (bZIP transcription factor 8)

Identifier: WBls:0000465
Parent terms: is a occurrent; is a C. elegans life stage occurring during bean embryo; part of bean embryo Ce
